Gene list: TCEAL8 human tf ARCHS4 coexpression
Species: Homo sapiens
Database: Enrichr library ARCHS4 TFs Coexp
Set type: genes whose expression correlates most with the named gene across public RNA-seq samples
Resource: http://amp.pharm.mssm.edu/archs4

Genes (299):
PSMB1, DYNLT1, KNOP1, YAE1, UBE2N, SNRPG, RP11-113C12.4, SET, SNRPF, HIGD1A, MRPL36, PHACTR2, HAPLN1, UQCR10, MRPS21, RBBP4, PET100, VRK1, SNRPE, C6orf62, SEM1, ENY2, ERG28, CRIPTO3, ADH5,
NDUFA6, ATP5MF, MRPL27, ATP5PO, CCNC, BRIX1, MRPL13, LSM3, TXNDC17, SDHD, CKS2, DCPH1, PSMD10, RP11-758I14.3, ZIC2, MRPL33, NDUFA3, C11orf58, PSMB2, NDUFB3, CRIPT, TBL1XR1, H2AZ1, GEMIN2, COPS8,
RAMAC, MFAP2, SPCS2, MIS18A, CENPK, CRIPTO, TIMM10, FABP5, SARNP, AK6, TMEM126B, METTL5, SRP19, RPP30, RFPL2, PAK1IP1, PSMA6, RHOBTB3, NDUFAF4, PARK7, ERVMER34-1, PPP1CB, PFDN4, PSMA4, TRIAP1,
RPL21, CKS1B, POMP, SKIL, COX17, CALM2, TSPAN6, BCCIP, RRP15, NDUFAF2, SALL4, TERF1, NDUFB6, SMIM30, TMEM256, DPY30, PUM3, NDUFB2, NPM1, POLR3G, MEPE, EIF2S3, TIMCC, NDUFS5, RAB18,
CDC123, MRPL15, CCT8, HPF1, HIKESHI, PSMA1, POLR2F, ATP5F1C, SLIRP, IER3IP1, GULP1, MRPS17, ATP5MK, ATP5PB, GGCT, TOMM5, GSKIP, GLRX3, FKBP3, UBE2V2, ZNF738, TMEM258, STMP1, PBDC1, CCNG1,
CNIH4, LSM5, DGUOK, PCNP, SPCS1, SF3B6, COX6A1, RPL7, CISD2, RAN, NBDY, POLR2I, STRN3, RPA3, RCHY1, TMEM14B, MAGOHB, IDH1, TPRKB, DCAF13, SNRPD1, MAD2L1, PSMD14, CWC27, MRPS18C,
CDC26, SNRPC, NDUFA13, HMGN3, COMMD10, NANOG, SUB1, ANAPC13, UCHL3, CIAO2A, NDUFA2, RP11-240B13.2, TBCA, HDDC2, SSBP1, ABRACL, NDUFAB1, SNRPD2, NDUFS4, SNRPB2, NOP10, SNRPA1, BAG4, EXOSC8, APOO,
BCAT1, COXFA4, SC5D, ATP5MJ, FZD7, HDAC2, RP4-613B23.5, ZFP42, THYN1, MED4, SUMO2, UQCRH, BRK1, CETN3, SKP1, ACAT2, ATP6V1G1, SMIM26, COX7A2, MRPL50, NDUFA12, ANAPC11, ACP1, RBIS, CTB-147C22.3,
NAE1, GTF2A2, BTF3L4, CCDC81, PDHB, RAP2C, COA3, PSMB6, L1TD1, TAF9, MRPL22, SRSF3, HSPE1, SDHAF3, SNRPN, PSMA2, GCSH, MORF4L1, CXADR, MNAT1, PSMB5, DKK4, MDH1, DAD1, SS18L2,
SINHCAF, NDUFC1, KGD4, ANKRD18CP, EXTL2, NDUFB4, MMADHC, PCLAF, PPIL4, SRP14, FANCL, COX7C, SUMO1, ROMO1, MRPL42, TMEM14C, ZIC3, MORF4L2, PAICS, PRDX3, MPHOSPH6, PDCD5, COPS4, MOB4, POLR2K,
PLSCR2, ANP32E, UQCC2, RPL15, LSM6, COMMD6, DNAJC19, BET1, PSMA3, NIFK, MRPL51, ATP5PF, RTRAF, COX16, TMX1, CTD-2311M21.2, LSM12, USP44, TRMT112, NDUFA1, PRPF40A, EEF1E1, TRMT10C, NUDT15, MRPL32,
BEX3, SRP9, PDCD10, SSB, DNAJC8, RPL39L, TMA7, C14orf119, GMNN, TMTC3, GTF3C6, EIF4E, SLC39A10, OSTC, HAUS1, PIGF, NR6A1, RBX1, TIMM8B, LDHB, LDB2, GTF2E1, MRPL39, HMGB1
